# Human adenovirus 21 fiber protein (gene: L5)

Organism: Homo sapiens
Source: Enrichr library Virus-Host PPI P-HIPSTer 2020
Set type: human proteins that interact, or are predicted to interact, with a virus or viral protein
Resource: http://phipster.org/

Genes (51):
- APOH (apolipoprotein H)
- APP (amyloid beta precursor protein)
- ARRB2 (arrestin beta 2)
- ATM (ATM serine/threonine kinase)
- B2M (beta-2-microglobulin)
- BAG3 (BAG cochaperone 3)
- BRCA1 (BRCA1 DNA repair associated)
- C1R (complement C1r)
- C2 (complement C2)
- C4BPA (complement component 4 binding protein alpha)
- C6 (complement C6)
- CD46 (CD46 molecule)
- CD55 (CD55 molecule (Cromer blood group))
- CD8A (CD8 subunit alpha)
- CDKN2A (cyclin dependent kinase inhibitor 2A)
- CFH (complement factor H)
- CFHR2 (complement factor H related 2)
- CFHR3 (complement factor H related 3)
- CFHR4 (complement factor H related 4)
- CFHR5 (complement factor H related 5)
- CSMD1 (CUB and Sushi multiple domains 1)
- CSMD2 (CUB and Sushi multiple domains 2)
- CSMD3 (CUB and Sushi multiple domains 3)
- CXADR (CXADR cell adhesion molecule)
- EGFR (epidermal growth factor receptor)
- EP300 (EP300 lysine acetyltransferase)
- FN1 (fibronectin 1)
- GRB2 (growth factor receptor bound protein 2)
- HLA-DMA (major histocompatibility complex, class II, DM alpha)
- ILK (integrin linked kinase)
- MASP2 (MBL associated serine protease 2)
- NOTCH1 (notch receptor 1)
- SELE (selectin E)
- SELP (selectin P)
- SEZ6L (seizure related 6 homolog like)
- SEZ6L2 (seizure related 6 homolog like 2)
- SFN (stratifin)
- SNED1 (sushi, nidogen and EGF like domains 1)
- SRC (SRC proto-oncogene, non-receptor tyrosine kinase)
- SRPX (sushi repeat containing protein X-linked)
- STAT1 (signal transducer and activator of transcription 1)
- STAT3 (signal transducer and activator of transcription 3)
- SVEP1 (sushi, von Willebrand factor type A, EGF and pentraxin domain containing 1)
- VCAM1 (vascular cell adhesion molecule 1)
- VSIG8 (V-set and immunoglobulin domain containing 8)
- YWHAB (tyrosine 3-monooxygenase/tryptophan 5-monooxygenase activation protein beta)
- YWHAE (tyrosine 3-monooxygenase/tryptophan 5-monooxygenase activation protein epsilon)
- YWHAG (tyrosine 3-monooxygenase/tryptophan 5-monooxygenase activation protein gamma)
- YWHAH (tyrosine 3-monooxygenase/tryptophan 5-monooxygenase activation protein eta)
- YWHAQ (tyrosine 3-monooxygenase/tryptophan 5-monooxygenase activation protein theta)
- YWHAZ (tyrosine 3-monooxygenase/tryptophan 5-monooxygenase activation protein zeta)
